Organism: Mus musculus
Source: miEAA, GO Annotations indirect mature

microRNAs (45):
mmu-miR-136-5p, mmu-miR-144-3p, mmu-miR-148a-3p, mmu-miR-149-5p, mmu-miR-152-3p, mmu-miR-17-5p, mmu-miR-18a-5p, mmu-miR-19a-3p, mmu-miR-19b-3p, mmu-miR-205-5p, mmu-miR-20a-5p, mmu-miR-214-3p, mmu-miR-216a-5p, mmu-miR-217-5p, mmu-miR-21a-5p, mmu-miR-23a-5p, mmu-miR-26a-5p, mmu-miR-26b-5p, mmu-miR-298-5p, mmu-miR-301a-3p, mmu-miR-335-3p, mmu-miR-344d-3p, mmu-miR-344e-3p, mmu-miR-3473a, mmu-miR-365-3p,
mmu-miR-369-3p, mmu-miR-374b-5p, mmu-miR-410-3p, mmu-miR-466d-5p, mmu-miR-466f-5p, mmu-miR-466h-5p, mmu-miR-466i-5p, mmu-miR-466j, mmu-miR-466k, mmu-miR-466l-5p, mmu-miR-466m-5p, mmu-miR-466n-5p, mmu-miR-466q, mmu-miR-486a-5p, mmu-miR-494-3p, mmu-miR-499-5p, mmu-miR-568, mmu-miR-669m-5p, mmu-miR-687, mmu-miR-696

microRNA set: rhythmic synaptic transmission (GO:0060024)
